# growth in exponential phase: decreased rate (polyhexamethylene biguanide)

Organism: Saccharomyces cerevisiae S288C
Source: Saccharomyces Genome Database phenotype annotations

Genes whose perturbation gives this phenotype (1):
- NCW2 (Ncw2p): null, classical genetics, pre-exposure to PHMB reduced the maximal growth rate by 42% relative to wt PMID:31598818

Parent terms: is a growth in exponential phase: decreased rate
